# EPHA7 (EPH receptor A7)

Organism: Homo sapiens
Source: KEA3, STRING library
Content: functional partners from STRING

Associated proteins (1557):
A1BG-AS1, ABI1, ABI2, ABI3, ABL1, ABL2, ACP1, ACTN2, ADAM10, ADAMTS18, ADCK2, ADCY1, ADCYAP1R1, ADGRL1, ADGRL2, AFDN, AGAP1, AGRN, AIF1L, AJUBA, AKT1, ALAS1, ALAS2, ALG1, ALG11,
ALG1L1P, ALG1L2, ALG2, ALX1, ALX3, AMH, ANK1, ANK2, ANK3, ANKAR, ANKDD1A, ANKDD1B, ANKEF1, ANKHD1, ANKLE1, ANKRD17, ANKRD22, ANKRD44, ANKRD53, ANKRD6, ANKRD60, ANKRD61, ANKRD65, ANKS1A, ANKS1B,
AP2S1, APC, APC2, APLNR, APOA1, APOA4, APOD, APP, ARF1, ARF3, ARF4, ARF5, ARF6, ARHGAP28, ARHGAP32, ARHGAP35, ARHGAP39, ARHGEF15, ARHGEF16, ARHGEF26, ARL1, ARL10, ARL11, ARL13B, ARL14,
ARL15, ARL16, ARL17A, ARL17B, ARL3, ARL4A, ARL4C, ARL4D, ARL5A, ARL5B, ARL5C, ARL6, ARL8A, ARL8B, ARL9, ARPC1A, ARVCF, ASB7, ASCL1, ASH1L, ASPM, ASTN1, ASXL3, ATAD2B, ATCAY,
ATF6, ATF6B, ATN1, ATOH1, ATOH7, ATP13A2, ATP13A3, ATP13A4, ATP13A5, ATP2B1, ATP2B2, ATP2B3, ATP2B4, ATP7A, ATP7B, ATXN2, ATXN2L, AXIN1, AXIN2, AXL, AZI2, B3GALNT1, BATF2, BAZ1A, BAZ1B,
BAZ2A, BBS9, BCAP31, BCAR1, BCL11B, BDNF, BEX3, BGN, BIRC6, BLK, BMP10, BMP15, BMP2, BMP3, BMP4, BMP5, BMP6, BMP7, BMP8A, BMP8B, BPTF, BRD7, BRD9, BRF1, BRINP1,
BRINP2, BRINP3, BRSK2, BUB1B-PAK6, C2CD5, C8B, CABP1, CACNG2, CACNG4, CADM1, CADM2, CALB1, CALB2, CAMK2A, CAMK2B, CAMK2D, CAMK2G, CAMKV, CAP2, CASK, CASKIN1, CASKIN2, CASP10, CASP3, CASP8,
CAV1, CBL, CBLB, CBLC, CBLN1, CBLN2, CBR1, CCDC85A, CCND1, CCNE1, CD4, CDC20, CDC34, CDC42, CDC42SE2, CDH1, CDH11, CDH13, CDH17, CDH18, CDH2, CDH22, CDH3, CDH6, CDH8,
CDK1, CDK12, CDK13, CDK18, CDK19, CDK5, CDK8, CDKN2A, CECR2, CELSR2, CELSR3, CEMIP, CENPE, CERS1, CETN3, CFL1, CFL2, CHEK1, CHKA, CHKB, CHL1, CHMP3, CHN1, CHN2, CIT,
CLIP4, CLSTN1, CLSTN2, CLSTN3, CLVS2, CNIH2, CNKSR1, CNKSR2, CNTN1, CNTN2, CNTN3, CNTN4, CNTN5, CNTN6, CNTNAP2, CNTNAP4, COBL, COL4A6, CPE, CPLANE2, CPN2, CPNE4, CPNE7, CPNE8, CPVL,
CRB1, CRB2, CREB1, CREBBP, CRIM1, CRK, CRKL, CRMP1, CSF1R, CSNK1G1, CSNK1G2, CSNK1G3, CSNK2A1, CSNK2A2, CSNK2A3, CSNK2B, CTNNA1, CTNNA2, CTNNA3, CTNNB1, CTNND1, CTNND2, CTTN, CTTNBP2, CUL2,
CXCR4, CYTIP, CYTL1, DAAM1, DAAM2, DAB1, DAB2, DAG1, DBX1, DCC, DCDC2, DCLK1, DCLK2, DCN, DCX, DELE1, DERL1, DERL2, DERL3, DGKI, DHH, DIP2A, DIP2B, DIP2C, DIRAS1,
DIRAS2, DIRAS3, DKK3, DLG1, DLG2, DLG3, DLG4, DLG5, DLL1, DLL4, DLX1, DLX2, DMC1, DMD, DMRTA2, DNAH3, DNAJC27, DNAJC6, DNM1, DNM3, DNMT3A, DOCK4, DOK1, DOK2, DOK3,
DOK4, DOK5, DOK6, DOK7, DPY30, DPYSL3, DPYSL5, DSCAM, DSCAML1, DST, DSTN, DUSP15, DUSP18, DUSP26, DUSP29, DUSP4, DUSP9, DVL1, DVL2, DVL3, DYNC1LI1, DYNC1LI2, DYRK1A, DYRK2, DYRK3,
EBF4, ECT2L, EDARADD, EDNRA, EFNA1, EFNA2, EFNA3, EFNA4, EFNA5, EFNB1, EFNB2, EFNB3, EGF, EGFLAM, EGFR, EGR1, EGR2, EGR3, EIF4ENIF1, EIF4G1, EIF4G2, EIF4G3, ELF2, ELK1, ELMO3,
EMC1, EMX1, EMX2, ENAH, ENTREP2, EP300, EPB41L4B, EPB41L5, EPHA1, EPHA10, EPHA2, EPHA3, EPHA4, EPHA5, EPHA6, EPHA8, EPHB1, EPHB2, EPHB3, EPHB4, EPHB6, EPN1, EPO, EPS15, EPS15L1,
ERAS, ERBB2, ERBB3, ERBB4, ERBIN, ERC2, ERLEC1, ESPNL, ESRRG, ESYT1, ETNK1, ETNK2, EVL, EXOC4, EYA2, EYA4, EYS, EZH2, FAM174C, FANCA, FANCG, FARSB, FAT1, FAT3, FBN1,
FBN2, FEZF1, FEZF2, FGF10, FGF12, FGF13, FGF17, FGF2, FGF22, FGF3, FGF8, FGFR1, FGFR2, FGFR3, FGFR4, FGR, FHDC1, FIGN, FKBP10, FKBP11, FKBP14, FKBP15, FKBP1A, FKBP1B, FKBP1C,
FKBP2, FKBP3, FKBP4, FKBP5, FKBP6, FKBP7, FKBP8, FKBP9, FLRT1, FLRT2, FLRT3, FLT1, FLT3, FLT4, FMN1, FMN2, FMNL1, FMR1, FN1, FOLR2, FOS, FOXD1, FOXD2, FOXG1, FOXM1,
FOXP2, FRAS1, FRAT1, FRAT2, FREM1, FRK, FRMPD2, FRS2, FRS3, FRZB, FYN, FZD1, FZD3, FZD7, GABPA, GABPB1, GABPB2, GABRA2, GABRD, GAD1, GAD2, GAK, GAP43, GAPDH, GARS1,
GAS7, GATA1, GATA2, GATA3, GBX2, GCN1, GDAP1L1, GDF1, GDF10, GDF11, GDF15, GDF2, GDF3, GDF5, GDF6, GDF7, GDF9, GEM, GFAP, GIGYF1, GIGYF2, GIT1, GJD4, GLI1, GLI2,
GLI3, GLI4, GNA11, GNA12, GNA13, GNAI1, GNAO1, GNAQ, GNAZ, GOPC, GPN2, GPR149, GPR45, GRAP, GRAP2, GRAPL, GRB2, GRIA1, GRIA2, GRID2, GRID2IP, GRIK1, GRIK2, GRIK3, GRIK5,
GRIN1, GRIN2A, GRIN2B, GRIP1, GRIP2, GRIPAP1, GRM3, GSX1, GSX2, GYS1, GYS2, H2AZ1, H2AZ2, H3-7, HACE1, HCAR3, HCK, HECTD1, HELZ2, HEY2, HGF, HGS, HMGB1, HMGB2, HNF4A,
HNF4G, HOXA13, HOXA2, HOXB1, HOXB3, HOXB4, HOXD13, HPCA, HPCAL4, HRAS, HSP90AA1, HSP90AB1, HSP90B1, HSPA12A, HSPA5, HSPBP1, HSPG2, HTR2C, HUNK, HUWE1, ID2, ID4, IGDCC3, IGF1, IGF2,
IGFBPL1, IGHV3-11, IGHV3-15, IGHV3-43D, IGHV4-38-2, IGLL5, IGSF9B, IHH, IL13, IL16, IL17RC, ILKAP, INF2, INHA, INHBA, INHBB, INHBC, INHBE, INPP5B, INPP5D, INPP5E, INPP5J, INPP5K, INPPL1, INS,
INS-IGF2, INVS, IP6K3, IPMK, IQSEC3, IRS1, IRS2, IRS4, ISL1, ISL2, ITGB1, ITGB2, ITGB3, ITGB5, ITGB6, ITGB7, ITGB8, ITSN1, ITSN2, JAG1, JAG2, KALRN, KAT5, KAT6A, KAT6B,
KCNH7, KCNIP1, KCNIP3, KCNIP4, KCNJ12, KCNJ4, KDM6A, KDM6B, KDR, KIAA1614, KIDINS220, KIF11, KIF13A, KIF16B, KIF18A, KIF18B, KIF1A, KIF1B, KIF1C, KIF21A, KIF26A, KIF26B, KIF3C, KIF5A, KIF5C,
KIF7, KIT, KLHDC9, KLHL11, KMT2A, KMT2B, KMT2D, KRAS, LAMA1, LAMA2, LCK, LDB1, LDB2, LEF1, LEFTY1, LEFTY2, LGALS2, LGR5, LHX1, LHX2, LIMD1, LINGO1, LLGL2, LMO4, LMX1A,
LMX1B, LNPEP, LNX1, LNX2, LOC102724560, LONRF2, LPAR1, LPP, LRBA, LRCH2, LRCH4, LRFN2, LRFN5, LRGUK, LRIT1, LRIT3, LRP1B, LRP4, LRP8, LRRC10B, LRRC3B, LRRC4, LRRC4B, LRRC4C, LRRC55,
LRRC7, LRRIQ1, LRRN1, LRRTM1, LRRTM2, LRRTM3, LRRTM4, LRTM2, LY6H, LYN, LYPD1, MAG, MAGI1, MAGI2, MAGI3, MANEA, MANEAL, MAP1B, MAP2K1, MAP2K2, MAP2K5, MAP3K15, MAP3K5, MAP3K6, MAP4K4,
MAP7D1, MAPK1, MAPK10, MAPK11, MAPK12, MAPK13, MAPK14, MAPK15, MAPK3, MAPK4, MAPK6, MAPK7, MAPRE2, MAPT, MARK1, MDGA1, MED12, MED12L, MEF2B, MEF2C, MEIS2, MELK, MET, MIB1, MIB2,
MLX, MMP2, MOSPD1, MOSPD3, MPDZ, MPP2, MPP3, MPPED2, MRAP, MRAP2, MRAS, MRPL16, MS4A8, MST1R, MSTN, MSX1, MTA1, MTA2, MTA3, MTOR, MUSK, MYC, MYCN, MYEF2, MYF5,
MYF6, MYL1, MYOD1, MYOG, MYSM1, NAA35, NAP1L2, NAP1L3, NAP1L4, NAPB, NBEA, NCAM1, NCAM2, NCAN, NCK1, NCK2, NCKAP1, NCKAP1L, NCS1, NDP, NDUFB4, NEDD4L, NEFL, NELL1, NELL2,
NEO1, NES, NEUROD1, NEUROG1, NEUROG2, NF1, NFASC, NGEF, NGF, NGFR, NHERF1, NHERF2, NHERF4, NHSL1, NID2, NIM1K, NKD1, NKX2-1, NLGN1, NLGN2, NLGN3, NLGN4X, NME8, NMRK2, NNMT,
NODAL, NOS1AP, NOTCH1, NOTCH2, NOTCH2NLA, NOTCH3, NPTX1, NPY2R, NR2E1, NR2F1, NR2F2, NR4A1, NR4A2, NR4A3, NRARP, NRAS, NRCAM, NRN1, NRP1, NRP2, NRXN1, NRXN2, NRXN3, NTF3, NTF4,
NTM, NTN1, NTNG1, NTNG2, NTRK1, NTRK2, NTRK3, NUDT18, NUMB, NUMBL, NWD2, NXPH2, OCRL, OGT, OLFM3, OMG, OPCML, OS9, P3H2, P3H3, PAG1, PAIP1, PAK1, PAK2, PAK3,
PAK4, PAK5, PALS1, PALS2, PAQR5, PARD3, PARD3B, PARD6A, PARD6B, PARD6G, PARP1, PARP2, PASK, PATJ, PAX1, PAX2, PAX3, PAX5, PAX6, PAX7, PBRM1, PCDH10, PCDH11X, PCDH17, PCDH18,
PCDH19, PCDH7, PCDH8, PCDH9, PCDHA1, PCDHA10, PCDHA6, PCDHAC2, PCDHB15, PCDHB16, PCDHGB2, PCLO, PDGFRA, PDGFRB, PDLIM1, PDP1, PDP2, PDPK1, PDPN, PDZD11, PDZD2, PDZD4, PDZD7, PDZK1, PDZRN3,
PDZRN4, PECAM1, PERP, PFN2, PHLPP2, PICK1, PIDD1, PIGA, PIK3CA, PIK3CG, PIK3R2, PIM1, PIM2, PIM3, PITRM1, PKHD1L1, PKLR, PKM, PKP4, PLAC8, PLCB1, PLCB2, PLCB3, PLCB4, PLCD1,
PLCD3, PLCD4, PLCE1, PLCG1, PLCG2, PLCH1, PLCH2, PLCL1, PLCL2, PLCZ1, PLEC, PLEKHA1, PLEKHB1, PLPPR1, PLXDC2, PLXNA1, PLXNA2, PLXNA3, PLXNA4, PLXNB1, PLXNB2, PLXNB3, PLXNC1, PLXND1, PNCK,
POU3F1, POU3F2, PP2D1, PPEF1, PPEF2, PPFIA2, PPM1A, PPM1B, PPM1D, PPM1E, PPM1F, PPM1G, PPM1K, PPM1L, PPM1N, PPP1CA, PPP1CB, PPP1CC, PPP2CA, PPP2CB, PPP2R2C, PPP2R3A, PPP2R5A, PPP2R5B, PPP2R5C,
PPP2R5D, PPP2R5E, PPP3CA, PPP3CB, PPP3CC, PPP3R1, PPP4C, PPP5C, PPP5D1P, PPP6C, PPTC7, PRDM16, PREX2, PRKAA1, PRKAA2, PRKCG, PRKDC, PRRT3, PSD, PSD2, PSD3, PTCH1, PTEN, PTK2, PTK2B,
PTN, PTPN1, PTPN11, PTPN12, PTPN13, PTPN14, PTPN18, PTPN2, PTPN20, PTPN21, PTPN22, PTPN23, PTPN3, PTPN4, PTPN5, PTPN6, PTPN7, PTPN9, PTPRA, PTPRB, PTPRC, PTPRD, PTPRE, PTPRF, PTPRG,
PTPRH, PTPRJ, PTPRK, PTPRM, PTPRN, PTPRN2, PTPRO, PTPRQ, PTPRR, PTPRS, PTPRT, PTPRU, PTPRZ1, PURG, PVALB, PXN, RAB11A, RAB11B, RAB11FIP4, RAB12, RAB14, RAB25, RAB2A, RAB2B, RAB37,
RAB39A, RAB39B, RAB42, RAB4A, RAB4B, RAB6B, RAB7A, RAB9A, RAB9B, RABGEF1, RABL2A, RABL2B, RAC1, RAC2, RAC3, RACK1, RAD21, RAD21L1, RAD51, RAD51B, RAD51C, RAD51D, RALA, RALB, RALGDS,
RAN, RANBP3L, RAP1A, RAP1B, RAP2A, RAP2B, RAP2C, RAPGEF1, RARB, RASA1, RASA2, RASD1, RASD2, RASGRF1, RASGRP1, RASGRP3, RASGRP4, RASL10A, RASL10B, RASL11A, RASL11B, RASL12, RBFOX1, RBFOX3, RBM10,
RBM15, RBM15B, RBM5, REC8, RELN, REM1, REM2, RERE, RERG, RERGL, RESP18, RET, RGMB, RGS1, RGS10, RGS11, RGS12, RGS13, RGS14, RGS16, RGS17, RGS18, RGS19, RGS2, RGS20,
RGS21, RGS3, RGS4, RGS5, RGS6, RGS7, RGS8, RGS9, RHBDL1, RHBDL2, RHBDL3, RHEB, RHEBL1, RHOA, RHOB, RHOBTB1, RHOBTB2, RHOBTB3, RHOC, RHOD, RHOF, RHOG, RHOH, RHOJ, RHOQ,
RHOT1, RHOT2, RHOU, RHOV, RIMBP2, RIMS4, RIN1, RIN3, RIT1, RIT2, RNASEL, RND1, RND2, RND3, ROBO1, ROBO2, ROBO3, ROBO4, RORA, RORB, RPL10, RPL10L, RPS27A, RPS3, RPS6KB1,
RRAD, RRAGA, RRAGB, RRAS, RRAS2, RSPO2, RTL3, RTN1, RTN4, RTN4R, RTN4RL1, RXFP1, RXFP3, RYK, SAMD5, SAMSN1, SANBR, SASH1, SASH3, SATB2, SCIN, SDCBP, SDK1, SDK2, SEMA3A,
SEMA3B, SEMA3C, SEMA3D, SEMA3E, SEMA3F, SEMA3G, SEMA4A, SEMA4B, SEMA4C, SEMA4D, SEMA4F, SEMA4G, SEMA5A, SEMA5B, SEMA6A, SEMA6B, SEMA6C, SEMA6D, SEMA7A, SEPTIN3, SEPTIN9, SERTM1, SETBP1, SETD4, SFN,
SFRP1, SFRP2, SGK1, SGK3, SH2D1A, SH2D1B, SH3GL2, SHANK1, SHANK2, SHC1, SHC2, SHC3, SHC4, SHH, SHROOM2, SHROOM3, SIL1, SIM1, SIX3, SIX6, SKAP2, SKP1, SLC11A1, SLC11A2, SLC17A6,
SLC17A7, SLC32A1, SLC35B1, SLC35F1, SLC38A1, SLC6A15, SLF1, SLIT1, SLIT2, SLIT3, SLITRK5, SLITRK6, SMARCD1, SMARCD2, SMARCD3, SMARCE1, SMO, SMOC1, SNAP25, SNAP91, SNCA, SNCAIP, SNX15, SNX24, SORBS1,
SORCS3, SOX10, SOX2, SP8, SP9, SPARCL1, SPATA6, SPDEF, SPEN, SPON1, SPRED1, SPRED2, SPRED3, SPSB4, SPTBN2, SPTLC1, SRC, SRF, SRGAP3, SSTR2, STAM, STAM2, STAT1, STAT2, STAT3,
STAT4, STAT5A, STAT5B, STAT6, STK11, STK31, STK35, STK40, STMN2, STXBP5L, STXBP6, STYX, STYXL2, SULT4A1, SYN1, SYNGAP1, SYNJ1, SYNJ2, SYNJ2BP, SYNPO, SYNPO2, SYP, SYT13, TAB1, TAF1L,
TAF3, TAF7, TAF7L, TAF9B, TAMALIN, TBKBP1, TBL1XR1, TBR1, TCF7L2, TDG, TEK, TENM2, TENM3, TENM4, TET1, TET3, TFRC, TGFB1, TGFB2, TGFB3, THPO, TIAM1, TIAM2, TIE1, TJP1,
TLR4, TLX1, TMEM132C, TMEM47, TMEM80, TMX1, TNFRSF14, TNK1, TNKS, TNKS2, TNNT2, TNRC6C, TNS1, TNS2, TNS3, TNS4, TP53, TP53RK, TPBG, TPTE, TPTE2, TRAF3, TRAF7, TRAP1, TRIB1,
TRIB2, TRIB3, TRIL, TRIM23, TRIP6, TRPC4, TRRAP, TSHZ3, TSSK1B, TSSK2, TSSK3, TSSK4, TSSK6, TTBK1, TTC13, TUBA4A, TUBB2B, TUBD1, TYRO3, UAP1, UAP1L1, UBE2A, UBE2B, UBE2C, UBE2D1,
UBE2D2, UBE2D3, UBE2D4, UBE2E1, UBE2E2, UBE2E3, UBE2G1, UBE2I, UBE2J1, UBE2K, UBE2L3, UBE2L6, UBE2N, UBE2O, UBE2R2, UBE2S, UBE2T, UBE2U, UBE2W, UBE2Z, UBE3B, UBR2, UBR5, UFL1, UFSP2,
UGP2, UNC13A, UNC13B, UNC5A, UNC5B, UNC5C, UNC5D, UNCX, USH1C, USP32, VAPA, VAPB, VASP, VAV1, VAV2, VAV3, VCL, VEGFA, VLDLR, VPREB1, VPS35, VPS41, VSNL1, WAS, WASL,
WDR64, WFDC1, WHRN, WNK2, WNT1, WNT2, WNT2B, WNT3, WNT3A, WNT4, WNT5A, WNT5B, WNT7A, WNT7B, WNT8A, WNT9A, WNT9B, WT1, WTIP, XRCC3, YES1, YWHAB, YWHAE, YWHAG, YWHAH,
YWHAQ, YWHAZ, ZBTB18, ZBTB4, ZFHX2, ZFHX3, ZFHX4, ZFYVE1, ZFYVE19, ZIC1, ZIC2, ZIC3, ZIC4, ZIC5, ZMAT4, ZNF140, ZNF22, ZNF232, ZNF267, ZNF280B, ZNF335, ZNF362, ZNF423, ZNF454, ZNF529,
ZNF536, ZNF608, ZNF622, ZNF768, ZNF790, ZNF8, ZSCAN22
